purine nucleotide metabolic process (GO:0006163)
Drosophila melanogaster, FlyEnrichr library GO Biological Process GeneRIF

Set type: genes linked to the term through PubMed papers that mention both

Genes (12):
N, Rab8, Hsp22, Octalpha2R, DJ-1alpha, Dop1R2, Sod1, Cirl, Icmt, Rab7, axe, Idh
